Organism: Homo sapiens
Source: miEAA, miRWalk GO mature

microRNAs (8):
hsa-miR-125b-5p, hsa-miR-222-3p, hsa-miR-223-3p, hsa-miR-320a-3p, hsa-miR-335-5p, hsa-miR-34a-5p, hsa-miR-504-5p, hsa-miR-92a-1-5p

microRNA set: GO0046323 glucose import
